# heat shock protein binding

Organism: Saccharomyces cerevisiae S288C
Source: Gene Ontology annotations
Aspect: molecular function
Evidence codes: IBA biological aspect of ancestor; IDA direct assay; IEA electronic annotation; IPI physical interaction

Binding to a heat shock protein, a protein synthesized or activated in response to heat shock.

Genes annotated directly (3):
- GAC1 (protein phosphatase regulator GAC1): enables, IDA PMID:10207049
- SGT2 (Sgt2p): enables, IPI with HSP104, YDJ1 PMID:17441508; IPI with HSP104 PMID:21832041
- SSZ1 (ribosome-associated complex protein SSZ1): enables, IPI with ZUO1 PMID:11274393; IBA

Genes annotated directly: enables, IBA (11):
- CDC37 (Hsp90 co-chaperone CDC37)
- ECM10 (Hsp70 family ATPase ECM10)
- KAR2 (Hsp70 family ATPase KAR2)
- SSA1 (Hsp70 family ATPase SSA1)
- SSA2 (Hsp70 family chaperone SSA2)
- SSA3 (Hsp70 family ATPase SSA3)
- SSA4 (Hsp70 family chaperone SSA4)
- SSB1 (Hsp70 family ATPase SSB1)
- SSB2 (Hsp70 family ATPase SSB2)
- SSC1 (Hsp70 family ATPase SSC1)
- SSQ1 (Hsp70 family ATPase SSQ1)

Genes annotated directly: enables, IEA (5):
APJ1 MDJ1 SCJ1 XDJ1 YDJ1

Further genes annotated to more specific terms (6):
- CNS1 (HSP70/90 family co-chaperone CNS1)
- SBA1 (Hsp90 cochaperone SBA1)
- SHE4 (She4p)
- STI1 (Hsp90 cochaperone STI1)
- TEL2 (Tel2p)
- ZUO1 (zuotin)

Identifier: GO:0031072
Parent terms: is a protein binding
Child terms with annotated genes: Hsp70 protein binding (8); Hsp90 protein binding (6)
